Gene set: Maternal hyperphenylalaninemia
Species: Homo sapiens
Database: Enrichr library Rare Diseases AutoRIF Gene Lists
Set type: genes associated with a disease
Resource: https://amp.pharm.mssm.edu/geneshot/

Genes (33):
- ABO (ABO, alpha 1-3-N-acetylgalactosaminyltransferase and alpha 1-3-galactosyltransferase)
- AFP (alpha fetoprotein)
- APOE (apolipoprotein E)
- ARSL (arylsulfatase L)
- CHAT (choline O-acetyltransferase)
- CIT (citron rho-interacting serine/threonine kinase)
- CNP (2',3'-cyclic nucleotide 3' phosphodiesterase)
- DCC (DCC netrin 1 receptor)
- FAS (Fas cell surface death receptor)
- FLG (filaggrin)
- GCH1 (GTP cyclohydrolase 1)
- INA (internexin neuronal intermediate filament protein alpha)
- LPO (lactoperoxidase)
- MAL (mal, T cell differentiation protein (MAL blood group))
- MARCO (macrophage receptor with collagenous structure)
- MCC (MCC regulator of Wnt signaling pathway)
- NOS2 (nitric oxide synthase 2)
- OTC (ornithine transcarbamylase)
- PAH (phenylalanine hydroxylase)
- PCBD1 (pterin-4 alpha-carbinolamine dehydratase 1)
- PIP (prolactin induced protein)
- POLE (DNA polymerase epsilon, catalytic subunit)
- PTER (phosphotriesterase related)
- PTS (6-pyruvoyltetrahydropterin synthase)
- QDPR (quinoid dihydropteridine reductase)
- RHO (rhodopsin)
- RIDA (reactive intermediate imine deaminase A)
- RYR1 (ryanodine receptor 1)
- RYR2 (ryanodine receptor 2)
- RYR3 (ryanodine receptor 3)
- TPH1 (tryptophan hydroxylase 1)
- TPH2 (tryptophan hydroxylase 2)
- TYR (tyrosinase)
